# Mediodorsal nucleus of thalamus

Organism: Mus musculus (genes given as human orthologs)
Source: Harmonizome dataset Allen Brain Atlas Adult Mouse Brain Tissue Gene Expression Profiles
Set type: tissue
Association: gene-tissue associations by differential expression of gene across tissues
Measurement: gene expression by in situ hybridization

High expression (680):
SUSD3, ZAP70, CNTN4, CXCL6, RAD50, TLK2, SERPINB4, CREG1, SEPTIN10, RASL11A, NTNG1, RBMS1, TEKTL1, UNC80, DIXDC1, GSTO2, ZMAT4, GSS, MRGBP, DLC1, RCSD1, ENDOU, UMODL1, DDAH1, SUB1,
CCDC177, MRPS28, CDAN1, OXSR1, LYPD8, GRM1, RAB3C, MB21D2, PMVK, ZNF579, STARD6, CENPI, ELF1, MAP3K8, SPSB3, KCNJ12, HJV, ERO1B, SCAI, GKN2, SAYSD1, KCNC2, SHC3, TLN2, AGFG1,
GPR4, OR4C3, ESYT2, NDC80, HRH3, TOGARAM2, TAF1, SLITRK6, ADGRA1, PCDHA5, ST6GALNAC3, DOP1A, BMERB1, OSBPL5, LRTM2, PTPN3, CLMN, RBM45, ABHD12B, CCDC28A, RORA, FLNB, SNTB1, GPR153, PTPN4,
NXT1, SNX29, UROS, OR14J1, ASF1A, SLC35E2B, RNF220, NECAB1, EML1, MYO3B, ZDHHC22, OPRM1, GCAT, CACNA1G, DUS4L, GTF2IRD1, MOSPD2, MIF4GD, MICAL3, NSMF, SYT9, CCDC134, TEX47, PDP1, ANAPC7,
LYPD6, PLEKHG1, IRAG1, NIN, MCUB, EPHA1, HSPBAP1, IGF1R, AMT, PRKCH, CDKL1, GDF11, PKMYT1, GALK2, ZDHHC17, BMAL1, GABBR2, XYLT2, LEF1, GPR12, OXR1, TNFRSF10A, PAXX, ARL3, AFAP1,
ARHGEF5, ANKRD34C, LTN1, SAMD5, COL25A1, CCDC136, SLC29A1, ZCCHC3, HOOK1, TTC5, COL12A1, CHCHD3, SHISA9, ATP11A, DHX35, KLF6, SLC23A2, DSG3, VANGL1, AVPI1, CTNNBIP1, ITGBL1, RBFOX1, NOPCHAP1, ADARB1,
VGLL2, IFNB1, MTHFS, GASK1A, INPP5A, PPP4R4, KPNA2, PHKA2, GRID2IP, XRRA1, NEK1, TTC19, OGG1, TMEM150A, PRKCD, HDAC9, PLGRKT, TECTA, MARCO, CACNA1B, PHLPP1, OFD1, SH3D19, B4GALT5, HENMT1,
L1CAM, SDK2, TMEM236, GABRA4, ATOSB, CACNA1C, SLC17A6, TRPM6, SLC7A13, MYO1B, INPP4B, SNX31, PRKG2, PLCB4, CHST10, WRAP73, HIP1R, AMOTL1, WNT5B, SHC1, PSTPIP1, FRYL, OR5J2, C4orf50, DYNC1LI1,
STX5, CPNE7, ZWILCH, SHISAL1, ADAMTS15, UTP14C, CYP46A1, MYO5C, HMMR, LHFPL6, THSD7B, NEURL2, GABRB2, SERBP1, RIMS3, LSM6, PTPN14, LRRTM1, MBIP, TCF7L2, PARD6A, GRB14, CCDC18, NT5DC3, GRK3,
PROX1, GCKR, ZNF804A, RAMP3, NDUFA10, LOC102288414, RIT1, FAM185A, CHRNA4, GPC1, STOX1, CTNNB1, AKR1E2, POLR2A, ATP10A, TMEM131, ADGRF1, KRT1, CAPN13, METTL8, SPTLC2, ZNF428, MICAL2, ABHD16B, SMAD2,
DDHD1, CNNM1, NSF, CTNND1, PIK3C3, STOX2, NAPSA, RNF145, OR4D5, CLVS1, ZFHX3, TUFM, MRPL49, APIP, ZNF423, PROS1, ZBP1, PRELID1, PRKDC, CACNB2, MGST2, PTPRN2, AKAP13, APOL6, CYYR1,
CAPN10, CTRC, PCP4, STYXL2, TMPRSS15, GBX2, RETREG1, FRAS1, SPTAN1, RREB1, GPR151, ST6GALNAC1, NMNAT2, TSPAN4, MRPS7, TSPAN14, NANOS3, MAOB, XKR9, BLTP3B, TUBGCP6, ZNF18, FABP1, IYD, TLR9,
PGK1, ZNF658, TIMP3, GPAT2, FHOD3, C1QTNF6, COL2A1, GRIK4, GNB3, ABHD13, C11orf87, ADARB2, ETS1, ZMYND19, EHBP1, TUBGCP5, TENT5D, RCAN2, LMNTD2, SYT7, UQCC2, NRIP3, SPEM2, GBA2, SUCO,
ARID5B, TBK1, EXOC3L4, MGST3, ARL14EP, EXOC1, PAK1IP1, RGS16, NEB, IL15RA, ABCA12, DEPDC5, PAX1, SECISBP2L, PEAK1, MSL1, LIN37, RAB37, ADAMTS17, AXIN2, RHOC, LY6G6C, BBS9, REV1, CFAP161,
SLC25A37, HOATZ, ZFAND6, ZDHHC11, C1QTNF7, GNA13, TUBB3, AOC3, ORC2, RGS11, MEOX2, CRYBG1, EPB41L4B, SIK3, CHST6, TMEM127, SLC6A7, UBE2E1, SLC1A5, JADE3, NDOR1, BOK, TAFA4, GPR132, NPHS1,
GABRD, DLGAP4, HSPH1, CACNG4, SCGB1A1, SLFN12L, ME1, PARP1, RHOBTB3, AJUBA, FAM20C, C11orf65, PGK2, COLEC11, TOX3, PALM2AKAP2, GLI2, KLHL11, SETBP1, CERS4, SLITRK3, TBCK, LRRC7, LOC100506944, CENPK,
LONP1, PPARD, KCNA4, ARHGEF40, FHDC1, SERPINB2, RUFY2, CDKL5, GOT2, CACNG5, SLC24A3, IL1RAP, ZRANB1, MAP3K9, SMAD1, PANK1, AP2A2, SLC7A8, CYP17A1, STAU2, IAH1, UBE2E3, STUM, ZC2HC1B, SRXN1,
KAT14, TNFRSF18, ATF7IP2, FBXO36, KDM3B, SCN2B, TTC24, ELMO1, GPR179, FGF16, FAM221B, DLGAP5, FIGN, NT5E, CWH43, AGRN, TGFB1, TOX, PAMR1, GJC1, TBC1D25, ZNF473, KCNJ9, MYO5A, RFLNB,
SNX7, PPM1N, IL12A, SHOX2, TET2, RRM2, AQP2, RIMOC1, RAB33A, TINAG, CLASP2, CNOT11, OSBPL3, GALNT17, ZBTB4, SUN2, NCOA3, CHST11, PCSK9, FAM110B, ZNF319, PEPD, UCHL1, AKAP10, GRK5,
DCAF6, CPSF1, ARSJ, ECHDC1, OSMR, LPAR6, PLEK2, FGF7, CRB1, TANC1, TGDS, SCARF1, VWC2, PHF7, TNFSF18, LAMC3, RIMS1, SLC1A2, ALPI, MATCAP1, VWA3B, RHOU, NOD2, CORT, DNAJC6,
C8orf76, GDPD5, IMP4, ADGRD1, SPTSSB, CLPX, OR6A2, ABCC5, COMT, POLB, GTSF1, USP18, SGIP1, NFATC1, SERGEF, LOC100129520, RELCH, IRS2, BSN, RHBDD3, C4orf36, DYNC2I1, TEX38, BOD1L1, AVPR2,
PLPP4, ZFX, ATP11C, CEMIP2, FBXW11, WDR91, OLR1, WDR45, VHL, MRPL9, HR, RASSF3, STRAP, ITSN1, ENOX1, BRDT, TSPEAR, KCNS2, RIMS2, SOCS6, PRDX4, MMGT1, MGAT5B, EGR4, C8G,
TLCD4, ADRA2B, ACSL3, MMP10, PLEKHH2, SPA17, CYLD, ADAMTS19, OR10Q1, IRF8, PRP4K, TMEM258, NEK6, SIRT7, THADA, CCDC81, SH3BP4, AMTN, GPATCH8, RAB4A, MAN2B2, CALR3, SHANK3, EML3, RTL6,
DCTN1, TTLL7, SRGAP1, PARD6B, HPGD, TPD52, CFAP70, SLC6A17, MDFI, CRELD1, DUSP4, RCN3, ZNF827, CCDC169-SOHLH2, RNF6, RGCC, FRMPD4, PHACTR4, EIF4E2, IQUB, MAPK8, PROM2, RSPO1, MEDAG, IGSF21,
LHFPL3, USP15, YBEY, UBR7, BPIFB4, MPZL3, TNNT1, OXCT1, MICOS13, NHERF1, ATG4B, ACAD11, WNK2, CNKSR3, ADAMTSL2, FAM20A, SRRM4, ADAMTS3, KCNK16, SEMA3G, GRM4, NDRG4, RYBP, SEL1L3, EPS8L2,
CHRNB2, FMNL3, STXBP4, DGKI, PIK3C2G, OC90, POLR1F, AIMP1, SNX9, IFT57, MEF2A, VCF1, STX3, IQCE, CFAP157, CFAP126, DNAAF3, GSTM2, PDCD1, FFAR2, CNMD, THY1, COMMD2, SLC28A1, NDST1,
ANKRD52, SERPINB13, CDYL, FAR2, BANK1, PAPPA2, INTU, VEPH1, PPP2R2D, DRC4, SH2D4B, CYREN, CDK5RAP3, ZC3H12A, WWC1, NEMP1, TRUB1, PROCR, LRRN2, GBE1, MED11, TRPC3, EIF2S1, PCDH10, DAGLA,
OR6N1, CORO1B, PACSIN3, SCUBE2, EPG5

Low expression (531):
NRAP, MCEMP1, KCNV2, B4GALT6, SLC26A8, RBMX2, PP2D1, SSBP2, KIFC1, IGSF3, PKIG, SOCS5, SLC19A2, ZG16, SMIM19, KCNC4, BEST2, UGP2, MTHFD2, SLC32A1, AGTR1, PENK, COL6A1, GMFB, SGCD,
TMEM218, PFKFB3, KCNK13, SRGAP3, MUC6, DKKL1, KCNIP1, IZUMO1R, PDIA3, CIP2A, NLRP3, BRD8, CABP7, ILF2, ACKR1, TGM6, DNAJB12, XK, LAMP5, OTUD6B, GPR85, VAMP4, BRICD5, SCG3, RBCK1,
MCRIP2, RYR2, MAML3, PAPOLA, IPMK, KLK5, SLC31A2, PARM1, NCR1, ENTPD6, ACTC1, CMTM3, NFXL1, PAX9, SERPINI1, LAMTOR1, GMPPB, GAD1, LIFR, DPPA5, MED9, GNAZ, APLNR, PPP1R7, DPF2,
FRG1, GINS4, MCM3AP, HTRA1, NGEF, ATP13A3, SOAT2, RABL3, GLIS2, TMEM52B, RCAN1, LRRC66, NAT2, ADAM33, TAX1BP1, DPYSL4, ADA, RAX, SLC16A14, RRP36, PHACTR1, HLA-A, SLC9A5, WSCD2, RNF139,
TFAP2A, LENEP, SLC22A13, EPB41L1, ASPHD2, GZMH, MUC5B, HPCA, ARHGEF39, PLCZ1, TMPRSS11D, USP25, GUCA1B, GLDN, FHL5, STAC2, SIX1, INHBC, PINX1, PKP3, AP1G2, CLIP4, GAD2, ATL2, MAPRE1,
CRHR1, TPP1, RELN, CYGB, CDKN2B, PRKCI, LCA5L, WASHC1, SLC26A6, WDR18, TLE3, SIGMAR1, DHRS7, FBN1, KRT7, CAMK2G, ACTR3, SLC9A6, SLC52A2, OLFML2B, L3MBTL4, LMO2, SLC9B1, ETV3, GARIN1B,
NAA60, PRMT2IP, FOXG1, PLA2G2C, TRIM42, TOMM70, PRMT9, SLC35B2, RBL1, CHST15, ARHGAP22, GFM2, AFDN, HSPA14, NUTF2, ALKBH5, TAF4B, FEM1A, HIPK4, SLC16A8, ELMOD1, PIPOX, STK40, LXN, MAPK14,
NAA10, PRELID3A, CACNA1H, ADRA1A, SSTR3, TIMM50, GORASP1, PIN4, ANO9, ABLIM2, ZNF583, MPEG1, TNPO1, DLX2, NRXN1, FGL2, SLC16A4, ITFG1, SAMD4A, IAPP, RPS12, GCGR, ADRA2A, LAP3, CHCHD6,
LHX4, TNFRSF12A, SPNS2, GPT, PFN2, TRAPPC2L, GALNT15, SLC27A2, NFIA, GSE1, KRTAP13-2, ADGRL2, TMEM128, ADCY3, PIK3R1, MSRB2, AP5Z1, GPR84, TMPRSS6, ITIH1, DEPDC1B, DLG2, FGF4, PABPC4, PTPRK,
NEGR1, HPCAL1, SLA, CD200R1, TMEFF1, FUNDC1, SH3BP5, RECQL4, NUFIP2, ITPKC, RYK, CDH23, GET4, SOX6, PLA2G10, SIRPB1, MED20, UBE2G2, SYNE4, UNC5A, SLC34A3, ADAT1, MTBP, STX1B, SI,
EXOC7, NPTX1, BDKRB1, CCHCR1, SPEF2, SERPINE1, IGF2BP3, NFIB, DNER, PLAAT3, GOLGA7B, VANGL2, AQP9, SLC10A6, KLK3, TRAPPC2, DPH6, TRAF3IP3, PAH, TERF2IP, CAPN9, MTERF2, CHRD, RBBP8, ERLIN2,
IRX4, ZNF202, HARS1, STN1, BATF3, CNR1, RPL35A, NUMA1, PIF1, GALK1, CDKN2C, NEU2, AFF4, GCM1, DGKD, ZFYVE26, CTSE, HIP1, MFSD2B, CDK2AP1, FAM90A1, SBNO1, CLU, KIF23, GNG11,
MYCT1, NUDT22, REN, TTC3, SNRNP27, MRPS6, PCDHB14, CIAO3, MBNL3, BARX1, BCAS2, TNF, RNF208, CTSK, CDT1, SPTY2D1, SLC9A9, TMEM178A, NETO1, VAMP8, COX17, CETN1, PSENEN, SYN3, SGPP1,
GRXCR2, TOP2B, BCL7B, SSH2, COL7A1, CNOT4, PARD3, NDN, CCNB1, MEIS2, FOXP3, ELL3, LEFTY1, DEPDC1, TIRAP, VGLL4, RAB2A, C17orf67, HMOX1, SYNCRIP, RNF128, MELK, C2orf80, ARNT2, PDZK1IP1,
CPLX4, DEPP1, SERPINA3, LSM4, CKAP2L, ABHD11, ATP8A1, RNASEH2B, CCDC178, RAMP1, ZNF24, RAPGEF4, SKI, DCAF4, ATP12A, DET1, NUFIP1, SOX14, IDO1, PROC, PDE11A, TFRC, IRAK4, SLC30A4, TRIB2,
DMWD, UBASH3B, RASL11B, CYSLTR2, CRTAC1, CYBC1, CNTD1, BPIFC, NDRG3, MANEA, APOA4, OMG, ARL5B, STIL, LPP, CSNK2B, PXN, CREM, MTUS2, ROBO2, SHROOM2, CAMP, LRRN4, ATP6V1D, ERBB4,
LYSET, AGPAT4, LSM2, GMPPA, TMEM234, MLC1, BMP3, TRMT9B, TMEM147, CYP39A1, ACAP1, LGALS2, MAN1A1, G3BP1, IHH, WDR27, VPS41, PFKFB2, FOSL2, ERAP1, CRP, ADAMTSL5, SLC4A10, APOA2, ADAT2,
SF3B4, ASB2, KLHL15, SDCBP, NHLRC3, MOCOS, ADAM11, SNX4, PDZK1, GADD45A, CCN2, TOR1B, MFAP1, APOB, GJD2, PGM2, IRF9, GSTM4, SIPA1L1, DTNBP1, RAPGEF5, PHYHIPL, LIME1, GRM3, TMEM9B,
GDI2, GPR149, NABP2, ZNF623, CSK, RGS10, ZBTB48, RNF40, RPS20, LZTS2, ZNF691, KCNV1, DDRGK1, MRGPRX3, TULP4, CBX3, CCL22, UBE2V1, RPS7, LOC100129361, PSMD12, GSTM5, CCRL2, C12orf43, PMCH,
HTR3B, RPS19, ART4, POMK, UPK1A, C2CD4A, SCFD2, EMP2, ARPP19, EPX, AP3S1, GLE1, NKAIN3, POLD3, DLG1, PDGFD, FANCA, RHOQ, ATP2B4, MMS22L, TMEM59L, ITGB6, TRERF1, INTS7, FLJ22184,
TTLL4, LRRC8E, GABARAP, HDGF, E2F3, FKBP5, CCKAR, RASIP1, CPT1C, SLC6A2, QRICH1, CNRIP1, ATP6V1B2, PYCR3, TMEM140, KPNA1, ARHGEF19, MBD3, CPB1, FAM135B, SLC5A11, NCCRP1, TAF1D, THRSP, SINHCAF,
SST, PPP2CA, CAVIN2, HES6, CCNH, MYOZ1
